positive regulation of cyclase activity
Homo sapiens, Harmonizome dataset GO Biological Process Annotations 2025

Any process that activates or increases the activity of a cyclase. (Gene Ontology, GO_0031281)

Link: http://amigo.geneontology.org/amigo/term/GO:0031281
Set type: biological process
Association: gene-biological process associations from curated gene annotations
Measurement: association by literature curation

Genes (10):
NANOS3 STIM1 DRD5 ORAI1 MAPK8 CACNA1D CACNA1C GUCA1ANB-GUCA1A MAPK14 MAPK3
